inositol hexakisphosphate kinase activity
Dictyostelium discoideum, Gene Ontology annotations

Catalysis of the reaction: ATP + 1D-myo-inositol hexakisphosphate = ADP + diphospho-1D-myo-inositol-pentakisphosphate. The isomeric configuration of diphospho-1D-myo-inositol-pentakisphosphate (PP-IP5) is unknown.

Identifier: GO:0000828
Synonyms: IP6 kinase
Parent terms: is a phosphotransferase activity, phosphate group as acceptor; is a inositol phosphate kinase activity
Child terms with annotated genes: inositol hexakisphosphate 1-kinase activity (1)
Aspect: molecular function
Evidence codes: IBA biological aspect of ancestor; IMP mutant phenotype

Genes annotated directly (3):
- DDB_G0283863 (hypothetical protein): enables, IBA
- DDB_G0284617 (hypothetical protein): enables, IMP PMID:34782304
- I6KA (inositol phosphate kinase): enables, IMP PMID:13678580; IBA
